Structure: presumptive tarsal segment 3
Species: Drosophila melanogaster
Database: Alliance of Genome Resources curated wild-type expression
Description: Region of the ventral thoracic disc that will develop into the third tarsal segment.
Identifier: FBbt:00046017
Parent terms: is a anlage; part of leg disc

Genes expressed here (14):
- btd (buttonhead): (prepupal stage, in situ reporter) PMID:27578786
- bab2 (bric a brac 2): (prepupal stage P3, immunohistochemistry) PMID:19324031; (prepupal stage P2, immunohistochemistry) PMID:19324031; 3 more
- B-H1 (BarH1): (prepupal stage P3, immunohistochemistry) PMID:19324031; (prepupal stage P4, immunohistochemistry) PMID:19324031; 3 more
- Delta (delta): (prepupal stage P3, immunohistochemistry) PMID:19324031; (third instar larval stage, immunohistochemistry) PMID:19324031; 3 more
- Sp1 (Sp1): (prepupal stage, immunohistochemistry) PMID:27578786
- bib (big brain): (prepupal stage P1, in situ reporter) PMID:19324031; (third instar larval stage, in situ reporter) PMID:19324031; 3 more
- Ser (Serrate): (late third instar larval stage, immunohistochemistry) PMID:11714676
- klu (klumpfuss): (third instar larval stage, in situ reporter) PMID:9272953
- ss (spineless): (early third instar larval stage, RNA in situ) PMID:22079694
- nub (nubbin): (early third instar larval stage, immunohistochemistry) PMID:22079694
- bab1 (bric a brac 1): (wandering third instar larval stage, in situ reporter) PMID:12324949; (prepupal stage, in situ reporter) PMID:12324949; 2 more
- dac (dachshund): (prepupal stage P3, immunohistochemistry) PMID:19324031; (third instar larval stage, immunohistochemistry) PMID:19324031; 3 more
- rn (rotund): (early third instar larval stage, RNA in situ) PMID:22079694; (early third instar larval stage, in situ reporter) PMID:22079694; 1 more
- TfAP-2 (Transcription factor AP-2): (prepupal stage P3, immunohistochemistry) PMID:19324031; (third instar larval stage, immunohistochemistry) PMID:19324031; 3 more
